positive regulation of cardiac muscle fiber development
Gallus gallus, Gene Ontology annotations

Any process that activates, maintains or increases the frequency, rate or extent of cardiac muscle fiber development.

Identifier: GO:0055020
Synonyms: positive regulation of cardiac muscle fibre development; positive regulation of heart muscle fiber development; up regulation of cardiac muscle fiber development; up-regulation of cardiac muscle fiber development; upregulation of cardiac muscle fiber development
Parent terms: is a positive regulation of cell development; is a regulation of cardiac muscle fiber development; is a positive regulation of cardiac muscle cell differentiation
Regulates: positively regulates cardiac muscle cell development
Aspect: biological process
Evidence codes: IEA electronic annotation

Genes annotated directly (1):
- BMP4 (bone morphogenetic protein 4): involved in, IEA
